microRNA set: Lymphoma Primary Effusion
Species: Homo sapiens
Database: miEAA, miRWalk Diseases mature

microRNAs (1):
hsa-miR-155-5p
